Organism: Homo sapiens
Source: Enrichr library Tabula Sapiens
Set type: marker genes of a cell type
Resource: https://tabula-sapiens-portal.ds.czbiohub.org/

Genes (100):
TPT1, RPL7A, RPL5, JUN, RPL37A, MT-CO3, RPS2, RPL37, RPS13, RPL35A, RPS3, RPL9, FBLN1, RPS24, RPL11, MT-ND4, RPS8, RPL3, RPLP2, GPX3, LGALS1, RPS14, RPS18, RPS15A, RPS9,
DCN, A2M, FTL, EGR1, MT-ND3, EIF1, RPL14, RPS7, CCN2, RPS23, GSN, PTGDS, RPL32, MT2A, EEF1A1, RPL21, MT-CO2, S100A6, RPL36, VIM, RPS19, IFITM3, RPL30, RPL13A, RPL28,
RPL10A, LUM, TIMP3, MT-ND1, RPLP1, MT1X, CST3, RPS27, RPL12, ACTG1, APOD, RPS27A, FTH1, H3-3B, ADH1B, B2M, ZFP36, MT-ND2, RPL8, IGFBP6, TMSB4X, JUND, TIMP1, RPS16, MT-CO1,
RPL29, RPS15, RPS4X, CEBPD, RPL41, RPS28, SERPING1, MT-ATP6, C11orf96, SPARCL1, RPL18A, FOS, RPS11, MGP, RPS6, BTG2, RPL39, RPL19, MT-CYB, RPL18, CLU, IGFBP7, RPL34, RPS3A, FAU

Gene set: Lung-alveolar Fibroblast
